Organism: Caenorhabditis elegans
Source: Alliance of Genome Resources disease annotations
Evidence codes: IEA electronic annotation

Associated genes (1):
- K12C11.1 (Peptidase M24 domain-containing protein;Xaa-Pro dipeptidase): implicated via orthology, IEA based on PEPD (Hsa)

Disease: prolidase deficiency
An amino acid metabolic disorder characterized by massive imidodipeptiduria, chronic and slowly healing ulcerations, recurrent infections, dysmorphic facial features, variable cognitive impairment, splenomegaly, and lack of or reduced prolidase activity that has material basis in homozygous or compound heterozygous mutation in the PEPD gene on chromosome 19q13.11.
Identifier: DOID:0111540
Synonyms: hyperimidodipeptiduria; hyperimidodipeptidurias; imidodipeptidase deficiency; peptidase deficiency; prolidase deficiencies
Parent terms: is a autosomal recessive disease; is a Skin Abnormalities; is a Genetic Skin Diseases; is a Multiple Abnormalities; is a amino acid metabolic disorder
